# lamotrigine

Organism: Rattus norvegicus
Source: DrugCentral

Targets (4):
- Scn10a (sodium voltage-gated channel alpha subunit 10): pIC50 4.6; ion channel
- Scn1a (sodium voltage-gated channel alpha subunit 1): pIC50 4.51; ion channel
- Scn2a (sodium voltage-gated channel alpha subunit 2): pIC50 4.46; ion channel
- Scn3a (sodium voltage-gated channel alpha subunit 3): pIC50 4.51; ion channel
